Organism: Homo sapiens
Source: ChEA3 tissue library, other lower GI
Content: genes co-expressed with the factor in samples of this tissue

Co-expressed genes (300):
TRAPPC6B, FAM199X, DCAF17, MIER1, TIGD7, CTD-2623N2.3, ZNF572, ZBTB6, PCNP, FAM76B, SLC22A16, POLI, BNIP3P17, CHORDC1, BBS10, RP13-210D15.8, TAS2R20, GTF2A1, COPS2, MYSM1, RP3-468K18.6, LARP4, CALM2P2, ZNF449, SLC25A40,
MTX3, CARF, TTC14, TMEM263, PCMTD1, AC008914.1, LYSMD3, CHIC1, TRMT13, UFM1, STAM2, YIPF6, AC069282.6, CATSPERE, AC007000.10, NXT2, GTF2H2C_2, EFCAB7, ETAA1, ERGIC2, ZNF770, ZBTB33, DIMT1, GNPDA2, DCUN1D4,
RP11-210N13.1, PPP2R5E, ZBTB26, GXYLT1, PEX3, RP11-526D8.11, NR2C1, PAN3, SLC25A36, CGGBP1, VN1R83P, RP11-517P14.7, ZNF214, CCDC82, AACSP1, TMEM123, RAD23B, FOXD4L5, RBAK, SFPQ, SEPTIN14, ZNF726, INSL4, GPR180, TRIM60P18,
ALG6, AP1S2, SYNCRIP, CPNE3, ZRANB2, VPS26A, LRRC39, GOLT1B, IPO7, RP11-255H23.5, INTS2, DCK, SMIM13, PURB, OSTCP1, MANEA, RP11-64D22.1, TRUB1, UHMK1, LIG4, SOCS4, RAB5A, CTC-493P15.2, SNRPGP4, ATG4C,
EPM2AIP1, CCNJ, SMARCAD1, ELMOD2, MBLAC2, FBXO11, TVP23B, IFT80, RP11-724O16.1, BCLAF1, BMI1, CBFB, ZNF24, ZNF182, PPP1CB, TMTC3, PTAR1, RP11-258C19.4, ARL13A, POT1, FMR1, FSD1L, IMPACT, YAP1, ZDHHC17,
CERT1, SPDYA, FBXO28, TLCD4-RWDD3, RP11-397J20.1, CTD-2561J22.2, CBR4, PLEKHF2, IGIP, RP3-382I10.7, ZBTB41, TRMT1L, SPCS3, VN1R81P, LZTFL1, RP11-678L1.1, PMP2, RWDD4, PDE6C, DCD, EMC2, CTAGE7P, MICU2, RP11-611L7.2, BNIP3P39,
RIMOC1, SNX16, RANBP6, RP11-110I1.5, FPGT, RRM2B, NFYB, RP11-242D8.2, BMS1P16, ZMYM1, GPR135, TRAPPC13, ZNF354C, ACTR2, ELOCP19, DHX36, ZNF253, CTD-2062F14.2, GOPC, SRSF10, SAR1A, TLK1, FKTN, GABPA, RNF146,
METTL18, SPIN3, KLHDC1, DDX6, CEP85L, RP11-562I5.1, ZNF510, ZNF680, THOC1, VAMP4, WDR5B, DSCC1, SLC68A2P, FAM8A1, AC008746.5, LONRF1, DPY19L2P1, CTD-2331H12.5, MBTD1, FAR1, UBE2E1, MTERF3, THNSL1, TASOR, RANP4,
SLC66A3, SCOC, ZNF443, NOXRED1, UBA5, RPE, ZNF92, RP11-192M23.1, GOLGA8J, NUFIP2, CUL5, UBE2FP3, TAF5, PAPOLA, MSTN, RP11-562I5.2, SMIM17, TUBE1, RFXAP, RB1, HNRNPH1, SLC35B3, ZNF107, RP11-326C3.16, SPATA31H1,
ZNF25, UBE2K, MARCHF5, CNOT6, LRRC70, ZNF117, LEMD3, TIPRL, QKI, ZFP2, RBM18, C18orf54, RP1-7G5.5, ZMYM5, NUDT21, NDFIP1, SERP1, RP4-800G7.3, SNRNP48, CNTN3, PP2D1, ZFP69, ORMDL1, UBA3, B3GLCT,
IMPG1, ZNF326, FCF1P2, USP1, ZNF878, TBC1D15, WDSUB1, RP11-366M4.11, RP11-478C6.6, RP11-586E1.1, TP53INP1, EIF4EP1, TGDS, GNAQ, ARL6, PDIK1L, PRPF40A, UBXN7, BLZF1, B3GALNT1, TSLIG3B, KRIT1, NEDD1, CCNC, RP11-30L15.4,
RP11-488L18.4, NHS, YWHAZP4, MSANTD2, SIRT1, PSMD12, RCOR3, ANKRD13C, CTD-2248H3.1, RP11-573M3.3, RP11-797H7.1, C1GALT1C1, LYPLA1, FAM13B, XPO1, ERVFRD-3, ZNF624, RP11-390G14.1, KPNA3, PDC, SLC25A46, SGPP1, ZNF14, BIVM, APPL1

Transcription factor: ZNF597 (zinc finger protein 597)
